Organism: Xenopus laevis
Source: Gene Ontology annotations
Aspect: biological process
Evidence codes: ISS sequence or structural similarity

Genes annotated directly (1):
- mapda.L (N6-Methyl-AMP deaminase L homeolog): acts upstream of or within, ISS

GO term: toxic metabolite repair
A cellular process that, through single- or multi-step enzymatic reactions, repairs toxic endogenous compounds, formed as by-products of primary metabolism, by converting them into useful metabolites.
Identifier: GO:0110052
Parent terms: is a metabolite repair; is a cellular detoxification
